16449976-SuppTable2
Homo sapiens, Harmonizome dataset GeneSigDB Published Gene Signatures

Study: PMID:16449976
Link: http://genesigdb.org/genesigdb/signaturedetail.jsp?signatureId=16449976-SuppTable2
Set type: PubMedID
Association: gene-PubMedID associations by PubMedID of publication reporting gene signature
Measurement: association by data aggregation

Genes (189):
PRDX6, OXCT1, KNG1, PNPLA2, IFITM1, ADGRE5, FOSL2, HLA-DRB5, ATF3, RAB6A, CRYAB, ARF3, CAST, IRF3, DUSP6, IFNGR1, GOLGA2, SPARC, PMM1, BAK1, MAL, AQP9, IGFBP3, UPP1, COL6A3,
NHERF1, PF4, SFXN3, S100A12, ADK, NCOA1, MMP12, GNB5, NOTCH4, MMP7, SRI, RXRA, ACAA1, ADIRF, CALU, CS, TIAM1, HCAR3, ALDH1A3, CCL4, ASCC1, FCER1G, IMPA1, PROM1, THY1,
PGAM1, PECAM1, SOCS3, WWP1, AGPAT2, EREG, FOSB, GJB2, C1R, STIM1, ATXN3, SDC4, IGFBP7, KDELR2, COL9A2, ZNF593, CDK7, COL3A1, PIM2, BTN3A3, STAT4, AFDN, ENC1, LUM, FMOD,
CTSH, IFITM3, JCHAIN, SERPING1, TNFRSF1B, CAPNS1, PIGT, GALNT3, GM2A, TCF7L2, KIF1C, PGF, SSR2, MEP1A, NRP1, IGFBP2, C4A, ACAA2, TBXAS1, KCNK5, MOSPD3, SLC26A2, COL5A2, HLA-A, CREB3,
EPHX1, NUCB2, YWHAQ, ICAM2, NOMO1, TNFRSF12A, DUSP7, ODC1, C1S, ITGAM, AP3S1, FUT1, MCM7, HSPE1, GBP3, CSF2RB, DUSP5, RGS3, GSTO1, STK38, IL1B, CD34, CCR7, GTF3C1, SLC16A6,
FKBP6, PPP4R1, TNFAIP3, TRIM31, SH3GL1, HECTD1, UCP2, SLC16A4, DAP, TRIB2, KRT5, NSDHL, ANXA5, MMP9, JUN, FN1, GPRC5B, PITPNA, PPP2R2C, SERPINE1, RAC1, SLC1A3, S100A11, AMPD2, AMFR,
ALDH4A1, IFI30, DAPK1, STK17B, SLC27A4, CR2, LAMA3, ACOX1, GPX2, NCOA3, TAF15, DDX3X, ELF5, PARP14, MYADM, CNN3, ANXA4, PLXNC1, GPX3, HSD17B3, DUSP2, RPP30, GCC2, LAPTM5, KCNK1,
SMTN, LGALS2, LASP1, PLS1, RABGGTA, PSMB9, PDCD4, ADIPOR1, GPC1, ALDH3A1, MAPKAPK3, NR4A1, SHMT1, ECE1
